migrating
Homo sapiens, Harmonizome dataset Phosphosite Textmining Biological Term Annotations

Set type: biological term
Association: protein-biological term associations by occurrence of biological term in abstracts of publications describing phosphosite on protein
Measurement: association by text-mining

Genes (81):
MYL12B, EPHA8, CGA, STMN1, CA9, CTTN, CSNK2B, GSK3B, LIMA1, RNF2, H3C1, ITGB4, JUN, MYH9, MARCKS, CRYAB, CALD1, PAK4, L1CAM, PPP1R12A, FOXO1, MAPK3, PXN, ROCK2, KDR,
ARPC1B, PEAK1, BORA, ACTN4, SSH1, CFL1, EZR, KRT8, SPN, CCDC88A, BAIAP2, DPYSL2, RPS6KB1, MACF1, AKT1, STK24, PTMA, LCK, DYNC1I2, ASAP3, DCP1A, RHOA, ERBB2, KCNT1, DCX,
RABEP1, IGFBP1, TJP1, CASP8, NDEL1, ADD1, PTK2, PRKCB, PARD6A, DAB1, ERMN, DCLK1, MAPK1, TRIO, CLASP2, SRC, WASF2, OCLN, CD44, PLK1, WASL, ACTN1, CORO1B, GORASP1, RB1,
ICAM3, PARD3, VIM, CAV1, GJA1, NUMB
